Organism: Homo sapiens
Source: Enrichr library Rummagene transcription factors
Set type: gene sets mined from supplementary tables of open-access papers
Resource: https://rummagene.com/

Genes (2090):
AADAC, AADAT, AANAT, ABCA1, ABCA7, ABCA8, ABI2, ABL1, ACADVL, ACAN, ACAT1, ACAT2, ACE, ACE2, ACER1, ACMSD, ACOT1, ACOT11, ACOT12, ACOT2, ACP5, ACSBG1, ACSL1, ACSL3, ACSL4,
ACSM1, ACTC1, ACVR1, ACVRL1, ADAM10, ADAM12, ADAM17, ADAM20, ADAMTS13, ADAMTS16, ADAMTS20, ADAMTS8, ADAR, ADCY1, ADCY5, ADCY7, ADCY8, ADCYAP1, ADCYAP1R1, ADD1, ADD2, ADD3, ADGRA2, ADGRF5, ADGRG4,
ADGRV1, ADIPOQ, ADM, ADORA1, ADORA3, ADRA1A, ADRA2B, ADRB2, ADSS1, ADSS2, AFP, AGER, AGK, AGT, AGTPBP1, AGTR2, AHCTF1, AHCY, AHI1, AHR, AIF1, AIF1L, AIM2, AKAP13, AKAP6,
AKR1B1, AKR1B10, AKR1B15, AKR1C1, AKR1C2, AKR1C3, AKR1C4, AKR1D1, AKR7A2, AKR7A3, AKR7L, AKT1, AKT2, ALDH1L1, ALK, ALOX12, ALOX12B, ALOX15B, ALOX5AP, AMD1, AMDHD1, AMOT, ANAPC10, ANG, ANGPT1,
ANGPTL3, ANK3, ANKRD6, ANKZF1, ANO6, ANXA1, ANXA2, ANXA2P2, ANXA6, AP1G1, AP2A2, AP3B1, AP3D1, APBA1, APC, APCS, APLN, APOA1, APOA2, APOA4, APOA5, APOBEC3B, APOBEC3D, APOBEC3F, APOBEC3G,
APOBEC3H, APOC2, APOC3, APOE, APP, APPL1, APPL2, AQP1, AR, ARAP1, AREG, ARF4, ARF6, ARG1, ARG2, ARHGAP33, ARHGDIA, ARHGEF12, ARHGEF2, ARID3A, ARID5B, ARIH1, ARIH2, ARL1, ARL2BP,
ARL3, ARMCX5-GPRASP2, ARPC1A, ARRDC3, ASB4, ASCL1, ASPM, ATAD2B, ATF2, ATG5, ATM, ATP11C, ATP1A1, ATP1A2, ATP2A1, ATP2B4, ATP2C1, ATP6V0A4, ATP6V1C2, ATP6V1G3, ATP6V1H, ATP7A, ATP8A2, ATR, ATRAID,
ATRX, ATXN3, AURKC, AUTS2, AVP, AXIN2, B3GAT2, B3GAT3, B4GAT1, BABAM1, BAG3, BAG6, BAIAP2, BAK1, BAP1, BASP1, BATF, BAX, BBS5, BCAP31, BCAR1, BCDIN3D, BCL10, BCL11B, BCL2,
BCL2L1, BCL6, BCL9L, BCLAF1, BCR, BDH2, BDNF, BECN1, BET1L, BHLHA15, BICD1, BID, BIK, BIN1, BLM, BLOC1S4, BLOC1S5, BMAL1, BMP3, BMP4, BMP6, BMPER, BMPR1A, BMPR1B, BRCA2,
BRMS1, BRSK2, BST2, BTBD18, BTK, BUD31, C1QA, C1QBP, C1QTNF2, C3, C5AR1, CA12, CABIN1, CABP4, CACNA1G, CACNA2D1, CACNB3, CACNG4, CACNG5, CACNG7, CACUL1, CAD, CADM1, CALCA, CALCOCO2,
CALM1, CALM2, CAMSAP1, CAMSAP3, CAPN10, CAPZA2, CARD10, CASK, CASP12, CASP14, CASP4, CASP5, CASP9, CASQ1, CATSPER1, CAV1, CBFA2T2, CBLIF, CCL17, CCL18, CCL19, CCL2, CCL21, CCL25, CCL26,
CCL3, CCL3L1, CCL3L3, CCL4, CCL4L1, CCL4L2, CCL5, CCN1, CCN2, CCN3, CCNI, CCP110, CCR5, CCR7, CCT2, CCT7, CCT8, CD109, CD200, CD226, CD247, CD2BP2, CD300A, CD34, CD38,
CD40, CD53, CD55, CD74, CD99L2, CDC20, CDC20B, CDC34, CDC37, CDC42EP3, CDC42EP5, CDC6, CDC73, CDH22, CDIP1, CDK1, CDK2, CDK5, CDK6, CDK9, CDKN1B, CDKN1C, CDKN2D, CDO1, CDX2,
CEACAM1, CEACAM5, CEACAM6, CEACAM7, CEBPB, CELF3, CENPF, CENPM, CENPO, CENPU, CEP112, CEP20, CEP295, CEP43, CEP68, CEP97, CETN2, CETN3, CFAP73, CFL1, CFL2, CFLAR, CGA, CGB1, CGB2,
CGB3, CGB5, CGB7, CGB8, CHCHD4, CHD7, CHKB, CHMP2A, CHMP4B, CHMP4BP1, CHMP6, CHN1, CHODL, CHRFAM7A, CHRM2, CHRM3, CHRM5, CHRNA5, CHRNA6, CHRNA7, CHRNB2, CHRNB3, CHRNB4, CHRNE, CHST7,
CHSY1, CHUK, CIB1, CIDEB, CITED1, CITED2, CKM, CKMT1A, CKMT1B, CLASP1, CLCN4, CLCNKA, CLCNKB, CLDN18, CLEC12B, CLEC16A, CLEC2D, CLP1, CLSTN1, CLTC, CLU, CMKLR1, CNIH2, CNNM4, CNOT1,
CNOT10, CNP, CNR1, CNTN2, CNTN4, COA8, COBL, COCH, COL3A1, COL4A2, COL4A3, COL5A2, COL8A1, COL9A3, COLGALT1, COMP, COPS8, COQ8B, CORO1A, CPD, CPSF1, CPSF3, CPT1A, CREB1, CREB3,
CREBRF, CRH, CRHBP, CRHR2, CRK, CRKL, CRP, CRY1, CRYBB2, CRYGB, CS, CSF1, CSH1, CSH2, CSHL1, CSK, CSN1S1, CSN2, CSNK1E, CSNK2A1, CSNK2A3, CSRNP1, CTC1, CTCF, CTDP1,
CTH, CTNNA3, CTNNB1, CTNS, CTR9, CTSB, CTSC, CTSD, CTSG, CTSL, CTSV, CUL4A, CUL4B, CUL7, CUX2, CX3CL1, CX3CR1, CXADR, CXCL1, CXCL10, CXCL13, CXCL17, CXCL2, CXCL3, CXCL9,
CXCR4, CYBB, CYFIP1, CYGB, CYLD, CYP11B1, CYP11B2, CYP24A1, CYP2A13, CYP2A6, CYP2A7, CYP2E1, CYP2J2, CYP2R1, CYP7A1, CYTL1, DAAM2, DAB1, DAB2IP, DACT2, DAG1, DAGLA, DAGLB, DAZ1, DAZ2,
DAZ3, DAZ4, DAZL, DBI, DBN1, DCAF1, DCPS, DCSTAMP, DCTN2, DDO, DDRGK1, DDX11, DDX11L8, DDX12P, DDX39B, DDX5, DEFA5, DEFB103A, DEFB103B, DENND1C, DENND5A, DEPTOR, DGKG, DGKQ, DHX36,
DHX58, DIS3, DIS3L2, DIXDC1, DKC1, DKK1, DKK3, DLC1, DLD, DLG1, DLG2, DLG3, DLL4, DLST, DLX2, DMAP1, DMD, DMRT1, DMRTA2, DMRTC2, DMTN, DNAAF1, DNAAF2, DNAAF4, DNAJA3,
DNAJC15, DNAJC7, DNM1, DNM2, DNM3, DNMT3B, DNMT3L, DOCK10, DOCK5, DOCK7, DONSON, DPAGT1, DPEP1, DPYSL2, DRAM2, DRC1, DRD1, DRD2, DRD4, DRD5, DRG1, DRGX, DSTN, DTX1, DUOXA1,
DUS4L, DUSP18, DUSP22, DUSP29, DUSP6, DUSP9, DVL1, DVL1P1, DVL2, DVL3, DYNAP, DYSF, ECE1, ECM2, ECT2, EDN1, EDN3, EDNRA, EDNRB, EEF2K, EFHC1, EFNA1, EFNA5, EFNB2, EGFR,
EHD2, EHD3, EIF2AK1, EIF2AK4, EIF2B2, EIF4E, EIF4EBP1, EIF4G1, ELAC2, ELANE, ELOVL2, EMD, EMILIN1, EMP2, EN1, EN2, ENG, ENO1, ENPP1, ENPP7, ENSA, EP300, EPB42, EPHA2, EPHA4,
EPHB1, EPHB2, EPHB3, EPHB6, EPHX2, EPO, EPS15, EPYC, ERBB2, ERBB4, ERCC1, ERCC2, ERCC3, ERH, ERN1, ERN2, ERP29, ESCO2, ESM1, ESPN, ESR1, ESRRA, ETFA, EVL, EXO5,
EXOSC2, EXOSC8, EYA1, EYA3, EYA4, EZH2, F2, F3, FA2H, FAM107A, FAM161A, FAM3C, FANCD2, FANCF, FASN, FBH1, FBXL16, FBXL2, FBXO4, FBXW11, FBXW8, FCER1G, FCGR2A, FCGR2B, FCGR2C,
FCN1, FCN2, FDPS, FES, FFAR2, FFAR4, FGB, FGF1, FGF10, FGF13, FGF4, FGF6, FGF8, FGFBP1, FGFR3, FGG, FGL2, FHIT, FHL2, FHOD3, FKBP4, FLCN, FLG2, FLNA, FLRT2,
FLT1, FLT3, FLT4, FMN1, FMN2, FMR1, FN1, FNIP1, FOXA2, FOXB1, FOXF1, FOXG1, FOXJ1, FOXL2, FOXM1, FOXO3, FPR1, FRS2, FRZB, FSCN1, FST, FUCA2, FUS, FXYD4, FYN,
FZD4, FZD5, G6PD, GABARAP, GABBR1, GABRA5, GABRB1, GABRE, GADD45A, GAL, GALNT3, GAPT, GAS6, GATA1, GATA3, GBA1, GBA2, GBP1, GBP2, GBP3, GBX1, GBX2, GCC2, GCGR, GCH1,
GCLC, GCLM, GCNT4, GDE1, GDF2, GDF5, GDF7, GDI1, GDNF, GGNBP2, GGT1, GGT2P, GGT3P, GGTLC1, GGTLC2, GGTLC3, GH1, GH2, GHRHR, GHRL, GHSR, GIP, GJA5, GJB2, GLB1L3,
GLE1, GLI3, GLIPR2, GLO1, GNA11, GNA13, GNAI2, GNAQ, GNAT1, GNB1, GNL3, GOLGA4, GOLGA7, GORASP1, GOT2, GPAM, GPAT3, GPATCH3, GPC5, GPD1, GPER1, GPLD1, GPM6B, GPNMB, GPR171,
GPR18, GPRASP2, GPS2, GPX4, GPX5, GRB2, GREM1, GRIA4, GRID2, GRIK5, GRIN1, GRIN2A, GRIN2B, GRK3, GSC, GSDMD, GSK3A, GSK3B, GSTP1, GSTZ1, GTF2B, GTF2H5, GUCA2B, H1-0, H1-2,
H1-4, H1-5, H1-6, H2BC11, H4C1, H4C11, H4C12, H4C13, H4C14, H4C15, H4C16, H4C2, H4C3, H4C4, H4C5, H4C6, H4C8, H4C9, HACD2, HADH, HAND2, HARS1, HAX1, HBEGF, HCAR2,
HCAR3, HCK, HDAC3, HDAC9, HDGFL3, HERPUD1, HES1, HES3, HES5, HEXB, HEXIM1, HEY2, HFE, HGF, HIF1A, HIP1R, HIPK4, HJV, HLX, HMGB1, HMGB2, HMGB4, HMGCR, HMOX1, HNF1B,
HNRNPA0, HNRNPA1, HNRNPA1L2, HNRNPA1L3, HNRNPA2B1, HNRNPK, HNRNPR, HOMER1, HOMER2, HOOK3, HOXA11, HOXA3, HOXB4, HOXC13, HOXD9, HPCA, HPSE, HPX, HRAS, HRH1, HRH2, HSD11B1, HSD3B7, HSF1, HSF4,
HSFY1, HSFY2, HSP90AA1, HSP90AA4P, HSP90AB1, HSP90AB3P, HSPA1B, HSPA1L, HSPA5, HSPA9, HSPB1, HSPB8, HSPBP1, HSPG2, HTR1A, HTR1B, HTR2A, HTT, HYDIN, ICOSLG, ID2, IDH1, IER5, IFIH1, IFITM5,
IFNA1, IFNA10, IFNA13, IFNA14, IFNA16, IFNA17, IFNA2, IFNA21, IFNA4, IFNA5, IFNA6, IFNA7, IFNA8, IFNB1, IFNG, IFNL1, IFNL2, IFNL3, IFT140, IFT172, IFT20, IFT22, IFT52, IFT57, IFT80,
IGF1, IGF2BP2, IGF2R, IL10, IL12A, IL13, IL17F, IL18RAP, IL1A, IL1B, IL1R1, IL2, IL21, IL23A, IL25, IL2RG, IL3, IL31RA, IL33, IL34, IL6, IL6R, IL6ST, IL7, ILF3,
INAVA, INHBA, INPP5D, INPPL1, INS, INSIG1, INSR, IP6K2, IQGAP1, IRAK1, IREB2, IRGM, ISG15, ISL2, ITCH, ITGA1, ITGA2, ITGA4, ITGAD, ITGB2, ITGB3, ITGB3BP, ITK, ITM2B, ITPKB,
ITPKC, ITPR1, ITPR2, IVL, IVNS1ABP, JAG1, JAGN1, JAK2, JARID2, JMJD6, JMY, JSRP1, JUN, JUP, KANK1, KANSL2, KARS1, KASH5, KAT2A, KAT5, KAT6B, KAT7, KATNB1, KCNA5, KCNB1,
KCNC1, KCND3, KCNE1, KCNE2, KCNJ3, KCNJ6, KCNMB3, KCNN4, KCNQ1, KCTD6, KDELR1, KDM2B, KDM4A, KDM4C, KDM5B, KHDRBS1, KIDINS220, KIF1B, KIT, KLHL12, KLHL15, KLHL40, KLRC4-KLRK1, KLRK1, KMO,
KMT2A, KNDC1, KNL1, KRT1, KRT10, KRT19, KRT36, L3MBTL3, LAMA3, LAMA5, LAMC3, LAMP1, LAMTOR4, LAMTOR5, LAPTM4B, LATS1, LCMT1, LCN2, LDHA, LDLR, LEF1, LEFTY2, LEP, LEPR, LGALS3,
LGALS9, LGALS9B, LGALS9C, LGR4, LHB, LHX1, LIF, LIG1, LILRA1, LILRA2, LILRA3, LILRA4, LILRA5, LILRA6, LILRB1, LILRB2, LILRB5, LIN28A, LIPG, LMOD3, LOXL3, LPAR1, LPCAT1, LPO, LRFN4,
LRFN5, LRP1, LRP2, LRP6, LRRC17, LRRC52, LRRC55, LRRC7, LRRK2, LRSAM1, LSM6, LTB4R, LTBP3, LTF, LY9, LY96, LYN, LZTS1, MAB21L2, MACROH2A1, MAD2L2, MAEA, MAF, MAFG, MAG,
MAGOH, MALT1, MAN1B1, MAOB, MAP2, MAP2K3, MAP2K7, MAP3K4, MAP3K5, MAP3K6, MAP3K8, MAP4K4, MAP6D1, MAPDA, MAPK1, MAPK10, MAPK14, MAPK15, MAPK3, MAPK8, MAPRE1, MAT2A, MATN1, MBD3L2, MBD3L2B,
MBD3L3, MBD3L4, MBD3L5, MBL2, MBP, MCHR1, MCM9, MCPH1, MCTP1, MDM2, MECP2, MED1, MED12, MEF2C, MEGF8, MEIS1, MELTF, MESP1, METTL16, METTL6, MFHAS1, MFN1, MFNG, MGLL, MGRN1,
MIA3, MICA, MICB, MIEF2, MIF, MITF, MKS1, MLIP, MLLT11, MLLT6, MLPH, MMP14, MMP21, MMP27, MNDA, MNX1, MPP7, MPV17L, MRPL18, MRPL20, MRPL28, MRPL46, MRPL55, MRPS2, MRPS23,
MRPS30, MSGN1, MSH4, MSH6, MSR1, MSTN, MSTO1, MSX2, MT-ATP6, MT-ND5, MT3, MTF1, MTHFD1L, MTMR2, MTOR, MTRR, MUC21, MVD, MYBBP1A, MYBPC2, MYD88, MYF6, MYL4, MYL9, MYO19,
MYO1C, MYOG, MYRIP, MYSM1, NAB2, NACC2, NADK2, NAF1, NCAPG2, NCBP1, NCDN, NCK1, NCKAP1, NCOA2, NCOA4, NCOA6, NCOR1, NDFIP1, NDRG1, NDUFA2, NDUFB3, NDUFS1, NEDD4L, NELFE, NELL1,
NET1, NEUROG1, NF2, NFAM1, NFATC2, NFATC3, NFE2L2, NFKB1, NFKBID, NGF, NGFR, NHERF4, NIM1K, NINJ1, NIPBL, NKX2-3, NKX2-5, NLGN1, NLGN3, NLRC3, NLRP2, NLRP3, NLRP7, NLRX1, NME1-NME2,
NME2, NME2P1, NME5, NME6, NMNAT1, NMT1, NMUR1, NOC2L, NOCT, NOD2, NODAL, NOP2, NOP56, NOS1, NOS1AP, NOSIP, NOTCH1, NOX1, NPAS4, NPC1, NPC2, NPHP3, NPHS2, NPM1, NPNT,
NPPA, NPPC, NPRL2, NPY2R, NQO1, NR1H2, NR1H4, NR4A2, NR4A3, NRP1, NRXN1, NSFL1C, NT5C, NT5C3A, NTF3, NTF4, NTRK1, NTRK2, NTSR1, NUAK2, NUMA1, NUP188, NUP58, NUS1, OBSL1,
OGA, OGDH, OLA1, OLFM1, OLFM4, OMD, OPRK1, OPRL1, OR1I1, OR8I2, OSBPL1A, OSBPL6, OSM, OSR1, OSTN, OTUD7A, OVOL1, OXT, OXTR, P2RX2, P2RX7, P2RY6, PABIR1, PACSIN2, PAFAH1B1,
PAK1, PAK4, PANX2, PAQR7, PARD6A, PARN, PARP1, PARP10, PARP16, PAX6, PAX8, PAXBP1, PBK, PBX1, PCDHB2, PCGF6, PCK1, PCNA, PCYT1B, PDE1A, PDE1B, PDE2A, PDE3B, PDE4D, PDE8A,
PDGFB, PDGFC, PDGFRB, PDPK1, PDPK2P, PDPN, PDZD8, PEBP1, PELI3, PEX13, PEX16, PEX5L, PEX7, PFKFB2, PFN1, PGAP2, PGC, PGLYRP2, PHB2, PHEX, PHF13, PHF19, PHKA1, PHLDB2, PHOX2A,
PI4KB, PIBF1, PICALM, PIGB, PIGN, PIGR, PIH1D1, PIK3CG, PIK3R1, PIK3R2, PIK3R6, PIM2, PIP, PIP4K2A, PIWIL4, PKD1L1, PKD2, PKD2L1, PKDCC, PKHD1, PKIB, PKP2, PLA2G12A, PLA2G15, PLA2G1B,
PLA2G2D, PLAA, PLAU, PLB1, PLCB1, PLCH1, PLCL2, PLEK, PLK1, PLK4, PLOD2, PLPPR4, PLS1, PLSCR4, PLXNA4, PLXND1, PMAIP1, PML, PMM2, PMS2, PNKD, PNPLA3, PNPT1, PODXL, POLD4,
POLE4, POLQ, POLR2A, POLR2C, POLR2E, POLR2K, POLR3C, POR, POSTN, POU2F2, POU4F3, PPARG, PPIA, PPID, PPIE, PPP1R13B, PPP1R15A, PPP1R17, PPP1R27, PPP1R3B, PPP2R5A, PPP2R5D, PPP3CB, PPP4R3B, PPT1,
PRDM4, PRDX3, PRDX6, PRELID1, PRKAA2, PRKACB, PRKAG2, PRKAR1A, PRKCH, PRKCI, PRKCZ, PRKD2, PRKD3, PRKDC, PRKN, PRMT5, PRNP, PROX1, PROX2, PRPF40A, PRPS1, PRSS16, PRSS21, PSEN1, PSG1,
PSG3, PSG4, PSG6, PSG7, PSG8, PSG9, PSMA1, PSMA3, PSMA6, PSMA7, PSMA8, PSMB1, PSMB11, PSMB2, PSMB7, PSMB9, PSMC2, PSMD14, PSME4, PSRC1, PSTK, PTAFR, PTBP1, PTBP2, PTCH1,
PTEN, PTGDS, PTGS2, PTH1R, PTK2B, PTK7, PTN, PTP4A3, PTPN1, PTPN18, PTPN22, PUDP, PWP1, PXN, PYCARD, PYGM, PYHIN1, RAB10, RAB11A, RAB14, RAB21, RAB29, RAB3A, RAB3GAP1, RAB5A,
RAB8A, RAB8B, RABL2A, RABL2B, RAC1, RAC2, RAC3, RACGAP1, RACK1, RAD1, RAD21, RAD51B, RAD54B, RAET1E, RAET1G, RAET1L, RAF1, RAI2, RALGAPA1, RAMP1, RAN, RANBP3L, RANGRF, RAP1B, RAP1BL,
RAPGEF3, RAPGEF4, RARA, RARB, RASA2, RASEF, RASL10A, RB1, RBM14, RBM14-RBM4, RBM22, RBM38, RBP4, RC3H1, RCAN2, RCC2, RDH11, RDH12, RDH8, RDX, REG3G, RELA, RELB, RELN, REM2,
REN, RER1, RFC3, RFX6, RGCC, RGMA, RGN, RGS2, RGS4, RHEB, RHOA, RHOB, RICTOR, RIDA, RIMS1, RIPK1, RIPOR2, RLF, RNASE10, RNASEH2A, RNF144B, RNF168, RNF4, RNPS1, ROBO2,
ROCK2, ROPN1, ROPN1B, ROR2, RORA, RORB, RPGRIP1L, RPL13A, RPL22, RPL3, RPL4, RPL8, RPS15, RPS3, RPSA, RPSA2, RRAGA, RRAGB, RREB1, RSPO2, RTEL1, RTN4, RXFP3, RXRA, S100A16,
S100A9, S1PR2, SAFB, SALL1, SALL3, SALL4, SAMTOR, SAR1B, SASH1, SASH3, SAXO6, SCAMP5, SCD, SCFD2, SCN2B, SCN3B, SCN5A, SCNN1A, SCO1, SCYL2, SDC4, SDCCAG8, SDHAF4, SDK1, SDR16C5,
SDS, SEC24A, SEC61B, SEMA3A, SEMA3C, SEMA3E, SEMA3G, SEMA4C, SEMA4D, SEMA7A, SENP1, SEPHS1, SERGEF, SERPINE1, SERPINF2, SERTAD1, SESN3, SETD5, SETDB1, SETX, SFN, SFRP1, SFRP2, SGCB, SGPL1,
SGTA, SH2B1, SH3BP4, SH3GL2, SH3KBP1, SH3RF1, SHANK1, SHANK3, SHH, SHISA5, SHISA8, SHLD1, SHLD2, SHMT1, SIGIRR, SIGLEC15, SIK1, SIRPA, SIRPB1, SIRPG, SIRT1, SIRT4, SIX1, SIX2, SKIC8,
SLAMF8, SLC11A1, SLC11A2, SLC15A4, SLC16A10, SLC18A2, SLC19A3, SLC22A17, SLC25A12, SLC25A17, SLC25A20, SLC25A32, SLC25A39, SLC27A2, SLC27A5, SLC2A4, SLC35D1, SLC35E4, SLC37A2, SLC38A5, SLC3A2, SLC46A1, SLC50A1, SLC51A, SLC66A1,
SLC6A1, SLC6A14, SLC6A3, SLC7A11, SLC7A8, SLC8A3, SLC9A6, SLC9A8, SLC9A9, SLC9B1, SLCO2A1, SLCO3A1, SLF2, SLITRK6, SMAD1, SMAD6, SMC3, SMCR8, SMG1, SMG6, SMO, SMPD3, SMUG1, SNAI1, SNAI2,
SNAP25, SNAPC1, SNAPIN, SNCA, SNF8, SNRPB, SNW1, SNX6, SOAT1, SOCS1, SOCS2, SOCS3, SOCS4, SOCS5, SOD1, SOD2, SORBS3, SORT1, SOX17, SOX9, SP100, SPA17, SPAG5, SPART, SPEF1,
SPEM3, SPI1, SPINK5, SPINT2, SPIRE2, SPN, SPOCK2, SPPL2B, SPRY1, SPRY2, SPRY3, SPTA1, SPTBN5, SPTLC1, SPTY2D1, SRC, SRD5A1, SREBF1, SREBF2, SRF, SRFBP1, SRGAP2, SRI, SRPX, SSH1,
ST6GALNAC2, ST6GALNAC4, STAC2, STAC3, STAP1, STAR, STARD3NL, STAT1, STAT3, STAT6, STC1, STIM2, STIMATE, STK25, STK35, STK36, STK39, STK4, STMN1, STOML2, STRC, STRCP1, STUB1, STX12, STX1B,
STX2, STXBP1, STYXL1, SUFU, SULF1, SULT1A1, SULT1A2, SULT1A3, SULT1A4, SWAP70, SWSAP1, SYBU, SYK, SYT1, SYT11, SYT2, SYT4, SYT6, TAB1, TAB2, TACC2, TACR2, TAF1, TAF1L, TAF3,
TAMALIN, TAOK3, TAPT1, TARBP2, TARS1, TAS2R16, TAS2R4, TBC1D20, TBR1, TBX1, TBX2, TBX21, TBX3, TCAF2, TCAF2C, TCAP, TCFL5, TCL1A, TCP1, TEKT5, TENM1, TENM2, TERF2IP, TERT, TF,
TFAP2B, TFAP4, TFDP2, TFIP11, TFRC, TGFB1, TGFB2, TGFB3, TGFBR1, TGFBR2, TH, TICAM1, TIGAR, TIMM13, TIMM22, TIRAP, TJP2, TK2, TLE3, TLR2, TLR4, TLR6, TLR7, TLR9, TMC1,
TMC8, TMED2, TMED4, TMEM100, TMEM198, TMEM64, TMOD2, TNF, TNFAIP3, TNFRSF13C, TNFSF13, TNFSF13B, TNFSF4, TNIK, TNKS, TNRC6A, TOMM34, TOMM7, TOPBP1, TOR1AIP2, TP53, TP73, TPH1, TPH2, TPR,
TPTEP2-CSNK1E, TRAF6, TRAK2, TRAPPC12, TRAPPC3, TRAT1, TRDN, TREX1, TRH, TRIAP1, TRIM13, TRIM16, TRIM16L, TRIM24, TRIM27, TRIM3, TRIM31, TRIOBP, TRIP11, TRIP4, TRMT10A, TRMT10B, TRMT6, TRPC6, TRPS1,
TRPV1, TSPO, TTL, TUBD1, TULP3, TUSC2, TWF2, TWSG1, TXN, TXNDC5, TYMS, TYSND1, U2AF2, UBA52, UBB, UBD, UBE2B, UBE2E3, UBE2J1, UBE4B, UBL4B, UCMA, UCN, UCP1, UCP2,
UFL1, UGCG, UGP2, UMODL1, UNC13A, UNC13C, UNC13D, UNC5C, UNC5CL, UNCX, UNG, UPP1, UQCRH, UQCRHL, UQCRQ, UROC1, USP19, USP47, UTP4, VAMP3, VAMP7, VAMP8, VAT1, VAX1, VCAM1,
VDAC1, VDR, VEGFA, VEGFC, VEGFD, VIL1, VIPAS39, VKORC1, VPS11, VPS13D, VPS35, VPS37D, VPS4B, VTA1, VWA2, WAS, WASF3, WBP2NL, WDR1, WDR82, WFS1, WIPF2, WIPF3, WIZ, WNK4,
WNT1, WNT2, WNT3A, WNT4, WNT5A, WNT6, WNT7B, WRN, WWC1, WWP2, WWTR1, XBP1, XCL1, XCL2, XDH, XIRP2, XPA, XPO1, YAP1, YME1L1, YTHDC2, YTHDF3, YWHAE, YWHAZ, YY1,
ZAP70, ZBTB1, ZBTB7A, ZBTB7B, ZC3H12A, ZC3H3, ZC3HAV1, ZFP36, ZFPM1, ZFYVE27, ZMPSTE24, ZNF365, ZNF385A, ZNF462, ZRANB3

Set: PMC8724844-bt-30-1-98-supple2.xlsx-GO BP-TFAP4 TFAP4
Study: PMC8724844
